# down HS+LS 30min LPS vs ctrl RAW264.7 macrophage (Mouse) [20222745]

Organism: Mus musculus
Source: Enrichr library SILAC Phosphoproteomics
Set type: proteins whose phosphorylation changes after a perturbation
Resource: http://amp.pharm.mssm.edu/lib/keacommandline.jsp

Genes (58):
Septin2, Aak1, Ap2a1, Arhgef7, Camk2d, Ccnc, Ccne1, Ccnk, CDC2, Cdk12, Cdk13, Cdk16, Cdk2, Cdk7, Cfl1, Csnk2b, Dpf2, Dync1li1, Eef1b2, Eef1d, Eif3c, G3bp1, Gnl3, Gsk3b, Hacd3,
Hdac1, Hsp90aa1, Larp1, Map3k2, Map3k20, Melk, Mnat1, Mybbp1a, Pak4, Pelp1, Pla2g4a, Pold3, Prkab1, Prkab2, Pum2, Raly, Raver1, Rbm39, Ripk2, Rpl14, Rpl18, Rpl4, Rplp1, Rplp2, Rrm2,
Smn1, Snrnp70, Stk3, Stub1, Tk1, Trim28, Ubl7, Vamp4

Study: PMID:20222745
